Organism: Homo sapiens
Source: miEAA, miRTarBase mature

microRNAs (14):
hsa-let-7b-5p hsa-miR-1292-3p hsa-miR-196a-3p hsa-miR-221-5p hsa-miR-3128 hsa-miR-4252 hsa-miR-4793-3p hsa-miR-508-5p hsa-miR-6512-3p hsa-miR-6720-5p hsa-miR-6849-3p hsa-miR-766-3p hsa-miR-7703 hsa-miR-8073

microRNA set: CYP1A2
